Organism: Homo sapiens
Source: Harmonizome dataset DrugBank Drug Targets
Set type: drug
Association: protein-drug associations by manual literature curation
Measurement: association by literature curation

Genes (7):
FNTA, PGGT1B, RABGGTB, GGPS1, FNTB, RABGGTA, FDPS

Gene list: GERANYLGERANYL DIPHOSPHATE
A polyprenol diphosphate having geranylgeranyl as the polyprenyl component. (Chemical Entities of Biological Interest Ontology, CHEBI_15831)
Link: http://www.drugbank.ca/drugs/DB07841
